Triglycerides
Homo sapiens, Harmonizome dataset CTD Gene-Chemical Interactions

Link: http://ctdbase.org/detail.go?type=chem&acc=D014280
Set type: chemical
Association: gene-chemical associations by manual literature curation
Measurement: association by literature curation

Genes (53):
- ACHE (acetylcholinesterase (Yt blood group))
- ADORA1 (adenosine A1 receptor)
- AGT (angiotensinogen)
- AGTR2 (angiotensin II receptor type 2)
- ANGPTL4 (angiopoietin like 4)
- APOA5 (apolipoprotein A5)
- APOC2 (apolipoprotein C2)
- APOC3 (apolipoprotein C3)
- AQP9 (aquaporin 9)
- ATP7B (ATPase copper transporting beta)
- C3 (complement C3)
- DGAT2 (diacylglycerol O-acyltransferase 2)
- FASN (fatty acid synthase)
- FGF19 (fibroblast growth factor 19)
- FGF21 (fibroblast growth factor 21)
- GHRL (ghrelin and obestatin prepropeptide)
- GPAM (glycerol-3-phosphate acyltransferase, mitochondrial)
- GPLD1 (glycosylphosphatidylinositol specific phospholipase D1)
- HCAR2 (hydroxycarboxylic acid receptor 2)
- HMGCR (3-hydroxy-3-methylglutaryl-CoA reductase)
- IL1B (interleukin 1 beta)
- IL6 (interleukin 6)
- INS (insulin)
- IRS1 (insulin receptor substrate 1)
- KNG1 (kininogen 1)
- LDLR (low density lipoprotein receptor)
- LEP (leptin)
- LIPF (lipase F, gastric type)
- LPL (lipoprotein lipase)
- NFE2L2 (NFE2 like bZIP transcription factor 2)
- NOS2 (nitric oxide synthase 2)
- NOS3 (nitric oxide synthase 3)
- NR1H4 (nuclear receptor subfamily 1 group H member 4)
- NR3C1 (nuclear receptor subfamily 3 group C member 1)
- PCYT1A (phosphate cytidylyltransferase 1A, choline)
- PER1 (period circadian regulator 1)
- PLIN2 (perilipin 2)
- PLPP6 (phospholipid phosphatase 6)
- PNLIP (pancreatic lipase)
- PNPLA2 (patatin like domain 2, triacylglycerol lipase)
- PON1 (paraoxonase 1)
- PPARA (peroxisome proliferator activated receptor alpha)
- PPARG (peroxisome proliferator activated receptor gamma)
- PPY (pancreatic polypeptide)
- PRKAA2 (protein kinase AMP-activated catalytic subunit alpha 2)
- PYY (peptide YY)
- RELA (RELA proto-oncogene, NF-kB subunit)
- SIRT1 (sirtuin 1)
- SLC27A5 (solute carrier family 27 member 5)
- SORT1 (sortilin 1)
- SREBF1 (sterol regulatory element binding transcription factor 1)
- TNF (tumor necrosis factor)
- TRIB1 (tribbles pseudokinase 1)
